L-glutamate N-acetyltransferase activity, acting on acetyl-L-ornithine as donor
Arabidopsis thaliana, Gene Ontology annotations

Catalysis of the reaction: N2-acetyl-L-ornithine + L-glutamate = N-acetyl-L-glutamate + L-ornithine.

Identifier: GO:0004358
Synonyms: 2-N-acetyl-L-ornithine:L-glutamate N-acetyltransferase activity; acetyl-L-glutamate:acetyl-L-ornithine transacetylase activity; acetylglutamate-acetylornithine transacetylase activity; acetylglutamic-acetylornithine transacetylase activity; acetylornithine glutamate acetyltransferase activity; alpha-N-acetyl-L-ornithine:L-glutamate N-acetyltransferase activity
Parent terms: is a L-amino-acid N-acetyltransferase activity
Aspect: molecular function
Evidence codes: IBA biological aspect of ancestor; IEA electronic annotation

Genes annotated directly (3):
- AT2G37500 (arginine biosynthesis protein ArgJ family): enables, IEA
- NAGS1 (N-acetyl-l-glutamate synthase 1): enables, IBA
- NAGS2 (N-acetyl-l-glutamate synthase 2): enables, IBA
